Gene list: loxl3
Species: Homo sapiens
Database: Harmonizome dataset GeneRIF Biological Term Annotations
Description: lysyl oxidase-like 3. This gene encodes a member of the lysyl oxidase gene family. The prototypic member of the family is essential to the biogenesis of connective tissue, encoding an extracellular copper-dependent amine oxidase that catalyses the first step in the formation of crosslinks in collagens and elastin. A highly conserved amino acid sequence at the C-terminus end appears to be sufficient for amine oxidase activity, suggesting that each family member may retain this function. The N-terminus is poorly conserved and may impart additional roles in developmental regulation, senescence, tumor suppression, cell growth control, and chemotaxis to each member of the family. Alternatively spliced transcript variants of this gene have been reported but their full-length nature has not been determined. [provided by RefSeq, Jul 2008] (NCBI Entrez Gene Database, 84695)
Set type: biological term
Association: gene-biological term associations from literature-supported statements describing functions of genes
Measurement: association by literature curation

Genes (7):
- LOXL1 (lysyl oxidase like 1)
- LOXL4 (lysyl oxidase like 4)
- LOXL3 (lysyl oxidase like 3)
- LOXL2 (lysyl oxidase like 2)
- LOX (lysyl oxidase)
- TERT (telomerase reverse transcriptase)
- TGFB1 (transforming growth factor beta 1)
